Organism: Homo sapiens
Source: Harmonizome dataset CCLE Cell Line Gene CNV Profiles
Set type: cell line
Association: gene-cell line associations by copy number variation of gene across cell lines
Measurement: copy number variation by microarray

High copy number (349):
MIR4701, ENDOU, CNOT2, CCT2, CCNT1, SNORA2C, RPAP3, LYZ, SNORA2B, SNORA2A, LALBA, VDR, MIR3913-1, MIR3913-2, RAB3IP, MIR1291, TMEM106C, DUSP6, FRS2, CACNA2D4, YEATS4, ADCY6, LRRC10, LOC728084, BEST3,
SPMIP11, KANSL2, WDR62, LRTM2, DNAJB3P, UGT1A8, UGT1A6, UGT1A4, UGT1A9, UGT1A7, UGT1A3, UGT1A5, UGT1A10, ADIPOR2, LOC100507250, RAP1B, SNORA70G, ANP32D, LYLDT1, RAPGEF3, HDAC7, SLC48A1, OR8S1, COL2A1, SENP1,
CPSF6, MIR1279, SLX4, DNASE1, NUP107, SLC35E3, CPM, ZNF597, C16orf90, NAA60, MTRNR2L4, ZNF174, OR2C1, ZSCAN32, PRSS27, LGR5, MEFV, OR1F2P, ZNF200, OR1F1, LINC00921, ZNF263, ZNF75A, TIGD7, NXPH4,
MIR1228, LRP1, NLRC3, IFT38, MDM2, ELOB, SRRM2, SRRM2-AS1, SMIM22, ROGDI, GLYR1, UBN1, DNAAF8, SEPTIN12, ZNF500, ADCY9, CREBBP, NUDT16L1, ANKS3, ATP6V0C, TEDC2, NTN3, AMDHD2, CEMP1, CCNF,
ABCA17P, TBC1D24, MIR3178, RNPS1, MIR3677, MIR4717, ABCA3, MIR940, MGRN1, DNAJA3, UBALD1, C16orf96, CDIP1, PAM16, VASN, CORO7-PAM16, CORO7, HMOX2, NMRAL1, TRAP1, ZSCAN10, ZNF205, ZNF213, ZNF205-AS1, PRSS41,
PRSS22, PRSS30P, ZG16B, PRSS33, PRSS21, GLIS2, FLYWCH1, KREMEN2, FLYWCH2, NAGPA-AS1, PAQR4, GREP1, PKMYT1, HCFC1R1, CLDN9, TNFRSF12A, CLDN6, LOC100128770, BICDL2, MMP25, IL32, THOC6, TFAP4, LOC100507501, SRL,
LOC652276, FLJ42627, PPL, LOC728323, NAGPA, ALG1, EEF2KMT, C16orf89, SEC14L5, ZNF226, PDPK1, ZNF234, KCTD5, ERVK13-1, LOC100379224, ZNF225, ZNF224, TPI1P2, TNPO3, SMO, TSPAN33, LOC407835, ARHGAP15, SLC19A1, INHBC,
UPK3B, KIF5A, DDIT3, MARS1, GLI1, INHBE, ARHGAP9, METTL1, CYP27B1, EEF1AKMT3, ZNF257, PIP4K2C, MBD6, ZEB2, DCTN2, DTX3, B4GALNT1, ARHGEF25, SLC26A10P, TSPAN31, OS9, AGAP2, AGAP2-AS1, MARCHF9, CDK4,
QTMAN, ERCC4, COL18A1, SHISA9, LOC100272216, GTF2H2C_2, GTF2H2C, SIRPG, LOC100289473, PDYN, SIRPA, LINC01433, STK35, PRNP, ADRA1D, DEFB132, SLC4A11, TMEM239, CPXM1, C20orf141, PCED1A, ITPA, EBF4, VPS16, PTPRA,
SNORD119, SNRPB, TGM6, DEFB129, TGM3, PRND, PRNT, CYP2G1P, TRIB3, SOX12, SIRPD, ZCCHC3, C20orf202, TMEM74B, SMOX, MIR103A2, MIR103B2, TCF15, CSNK2A1, CENPB, CDC25B, SPEF1, SLC52A3, SRXN1, ZNF343,
ADAM33, GFRA4, SNORD56, SNORD110, SNORD57, MIR1292, NOP56, SNORA51, SNORD86, ATRN, IDH3B, SIGLEC1, LZTS3, TBC1D20, FASTKD5, UBOX5-AS1, UBOX5, AVP, DDRGK1, OXT, DEFB128, MRPS26, GNRH2, SCP2D1-AS1, SCP2D1,
LINC00652, LOC100270804, FLRT3, SLC23A2, NRG1, RASSF2, FKBP1A, SDCBP2-AS1, FKBP1A-SDCBP2, SDCBP2, SNPH, NSFL1C, AP5S1, NAA20, RIN2, NRSN2, TMC2, SIRPB2, DNAAF9, DEFB126, DEFB127, PCNA-AS1, TMEM230, PCNA, RBCK1,
PSMF1, LOC643406, LINC00658, LINC00654, MIR3192, DZANK1, LINC00851, POLR3F, RBBP9, SMIM26, SEC23B, DTD1, FAM110A, MACROD2-AS1, ADISSP, ANGPT4, HSPA12B, MAVS, CYP2A6, OVOL2, KAT14, PET117, RAB4B-EGLN2, MIA-RAB4B, MIA,
EGLN2, RAB4B, HAO1, MGME1, TMX4, SNORD17, SNX5, LOC100130264, RNF24, RAD21L1, CRNKL1, PANK2, PROKR2, NDUFAF5, BTBD3, BMP2, BFAR, PLA2G10, SCRT2, SNRPA, BANF2, C20orf96, ESF1, GUSBP15

Low copy number (545):
OFD1, ITIH4, SPATA6, ZYG11B, ROR2, MCMDC2, EPS8, GTF2H1, DNAI7, PCDH7, COLEC11, PPP1R15B, TMEM108, KCNQ1OT1, RAB28, LOC729506, NPHP3-AS1, FAM13A, P3H2, BABAM2, CATSPERE, LINC00693, GAB1, PTPRO, SKAP1,
THOC2, LTBP2, BEND5, ZNF700, CELA3A, PCOLCE2, GPM6B, GRM7, FMNL2, SPECC1L, KIRREL1, RIMS2, LRFN5, DMXL1, RAPGEF4, ZNF473CR, XIAP, NFIB, GALNS, PGR, PGM1, LAMB3, RAB3C, PMPCA, ENTR1,
C9orf163, SEC16A, INPP5E, LCN1, OBP2A, SOHLH1, LCN9, PAEP, LINC01502, TMEM250, UBAC1, MSTO2P, DAP3, MIR3689E, FCN2, MIR3689C, MIR3689D2, MIR3689B, MIR3689D1, FCN1, MIR3689F, MIR3689A, GLT6D1, BRD3OS, KCNIP4,
KCNT1, CAMSAP1, LCN12, CLIC3, PTGDS, LCNL1, PAXX, DPP7, C8G, LCN15, LCN8, DIPK1B, SNHG7, SNORA17A, SNORA17B, LCN10, LOC100128593, LCN6, CCDC183, TMEM141, CCDC183-AS1, MYMK, FAM163B, CDC42SE2, PRB2,
LOC401557, GTF3C4, TTF1, SNORD36A, SLC2A6, SURF1, SURF4, SURF6, RPL7A, STKLD1, SURF2, REXO4, SNORD24, SNORD36C, SNORD36B, MED22, ADAMTS13, CACFD1, GBGT1, OBP2B, AGPAT2, EGFL7, MIR126, MIR4674, ZMYND19,
FBXW5, LRRC26, MIR3621, MIR4479, EDF1, MIR4292, AJM1, MAMDC4, PHPT1, RABL6, GRIN1, DPH7, UAP1L1, ABCA2, LINC02908, FUT7, SAPCD2, NPDC1, MAN1B1-DT, ENTPD2, MAN1B1, TRAF2, RNU6ATAC, PRRC2B, SNORD62B,
SNORD62A, PPP1R26-AS1, PLPP7, STPG3-AS1, TMEM203, NDOR1, TPRN, STPG3, RNF224, CIMIP2A, TUBB4B, CYSRT1, RNF208, SSNA1, SLC34A3, ANAPC2, NRARP, UCK1, NELFB, POMT1, DDX31, BARHL1, MIR602, EHMT1, MED27,
RALGDS, QRFP, ARRDC1-AS1, ARRDC1, OLFM1, MIR4669, MRPL41, NACC2, ADAMTSL2, ZBTB20, ENTPD8, NSMF, NOXA1, PPP1R26, FAM78A, AIF1L, OR1N2, OR1L8, OR1J2, OR1J4, OR1J1, OR1N1, DBH, OR1L4, OR1L3,
OR1L1, CFAP77, SPACA9, SETX, GTF3C5, CELP, ODF2, CERCAM, SLC25A25-AS1, PTGES2-DT, PTGES2, BBLN, LHX2, CRB2, MIR601, SLC27A4, COQ4, TRUB2, GOLGA2, SWI5, URM1, MIR219B, MIR219A2, GAPVD1, MIR600HG,
MIR600, STRBP, GPR21, RXRA, WDR5, ZBTB26, ZBTB6, SARDH, LRIG1, PIERCE1, MRPS2, MORN5, NDUFA8, SNORD90, STAG2, PTGS1, LHX6, RBM18, MRRF, OR5C1, OR1K1, OR1Q1, OR1B1, OR1L6, NTNG2,
GFI1B, TSC1, BRD3, FIBCD1, GLE1, SLC25A25, NAIF1, CIZ1, MIR199B, MIR3154, DPM2, PIP5KL1, EEIG1, PNPLA7, HSPA5, RABEPK, ST6GALNAC4, ST6GALNAC6, RPL35, WDR38, GOLGA1, ARPC5L, ADGRD2, NR5A1, ZER1,
CARD9, DNLZ, C9orf78, DISC1, TSNAX-DISC1, PDCL, RC3H2, LOC100129034, NUP214, NRON, OLFML2A, AK8, STXBP5-AS1, ABO, MIR2861, MIR3960, CDK9, FPGS, CFAP157, MIR3911, PTRH1, STXBP1, SH2D3C, TTC16, TOR2A,
ZBTB43, CEL, AP3B2, LOC283692, LOC338963, NALCN, DNM1, GRIK2, MIR4672, AK1, ZBTB34, MIR181B2, MIR181A2, MIR181A2HG, ANGPTL2, ZDHHC12, LOC100506100, SH3GLB2, PKN3, DOLK, LRRC8A, TBC1D13, PHYHD1, SPOUT1, ENDOG,
GPSM1, DKFZP434A062, MEGF9, CDK5RAP2, ASB6, NTMT1, PTGES, TOR1A, TOR1B, LINC02907, MIR4478, SNAPC4, MIR4673, GGTA1P, MAPKAP1, NEK6, SFTPD, ENG, RPL12, ZNF79, SNORA65, EXOSC2, RAPGEF1, LCN2, LOC283693,
DYNC2I2, SPTAN1, RABGAP1, SCAI, LINC00963, LINC02913, C9orf50, SET, IER5L, KYAT1, NUP188, LOC100288842, PSMD5, CCR6, GPR107, NCS1, PSMB7, PBX3, LOC100272217, SLC2A8, LRSAM1, NIBAN2, PRDM12, CRAT, PPP6C,
NR6A1, MIGA2, DOLPP1, FBXW2, CUTALP, PRRX2, LHX3, ASS1, PHF19, GARNL3, PTPA, C5, RALGPS1, LINC00474, ZDHHC11, AGBL4, BRINP1, TTLL11, TRAF1, TOR4A, MIR147A, QSOX2, MVB12B, GSN, FUBP3,
TRIM32, SNORA70C, TLR4, CNTRL, XYLT1, KCNQ1, USP20, STOM, LMX1B, COL5A1, ABL1, LRRC37A5P, GNG10, RAB14, UGCG, MIR4668, SHOC1, SUSD1, KLF4, SLC46A2, FNBP1, OR13C4, OR13F1, UNC13C, LAMC3,
TNC, DAB2IP, RAD23B, OR13D1, LOC286367, OR13C9, OR13C8, OR13C3, OR2K2, RNF20, PPP3R2, SMC2, ENTREP2, NIPSNAP3B, NIPSNAP3A, ACTL7A, ACTL7B, ABITRAM, TMEM245, FRRS1L, MIR32, UCHL1, NSUN7, TXN, TXNDC8,
PGAP4, TAL2, ZFP37, DCAF4L1, SLC30A9, SHISA3, CAVIN4, TMEFF1, MSANTD3-TMEFF1, NKAIN2, PHOX2B, ZNF185, INIP, GRIN3A, SNX30, CHRNA9, ELP1, MIR4802, DENND1A, ALDOB, BAAT, MRPL50, ZNF189, FKTN, MUSK,
TMEM33, STX17-AS1, MSANTD3, BEND4, LOC344967, PTPN3, CTNNAL1, AMY2A, SLC35D2, XPA, NCBP1, CCDC180, SDHAP2, ZNF483, PTGR1, ECPAS, TMEM38B, DNAJC25-GNG10, DNAJC25, FSD1L, SLC44A1, MIR2278, MIR23B, MIR27B, MIR3074,
MIR24-1, LOC100132781, CTSV, HABP4, ZNF367, TEX10, HEMGN, TRMO, ANP32B, ZNF782, ZNF510, FOXE1, LOC441455, PRXL2C, HSDL2, RHOH, DCUN1D4, LOC158434, HSD17B3, GAS2L1P2, TDRD7, TMOD1, SUGT1P4-STRA6LP-CCDC180, LOC100499484, FANCC,
STX17, ALG2, SEC61B, SPP1, NANS, GALNT12, CDC14B, SPATA18, SGCB, LRRC66, ZNF883, LINC00092, HERC5, PYURF, PIGY, HERC6, APBB2, CYLC2, TSTD2, OCIAD2

Gene set: RH18
Human rhabdomyosarcoma cell line. (BRENDA Tissue and Enzyme Source Ontology, BTO_0005380)
